CTRL (Homo sapiens): relations recorded in curated interaction databases

CTRL interacts with ANKRD40 (IntAct/BioGRID) [PMID 26186194, 28514442, 33961781]; ASXL2 (BioGRID) [PMID 33961781]; BCAN (BioGRID) [PMID 33961781]; CLDN5 (IntAct/BioGRID) [PMID 32296183]; FAM209A (IntAct/BioGRID) [PMID 32296183]; FATE1 (IntAct/BioGRID) [PMID 32296183]; FBXW8 (BioGRID) [PMID 31343991]; ING1 (IntAct) [PMID 18388957]; KAT6A (BioGRID) [PMID 33961781]; PDIA5 (BioGRID) [PMID 26186194]; PSME1 (IntAct/BioGRID) [PMID 26186194, 28514442, 33961781]; PSME2 (IntAct/BioGRID) [PMID 26186194, 28514442, 33961781]; RNF8 (BioGRID) [PMID 35831895]; SERPINA1 (BioGRID) [PMID 33961781]; SERPINA3 (HPRD) [PMID 8267879]; ZMYM1 (BioGRID) [PMID 33961781].